Organism: Homo sapiens
Source: DisGeNET, all sources
Class: Finding

Score 0.1 to 0.3 (75):
- JAG1 (jagged canonical Notch ligand 1)
- ATP1A2 (ATPase Na+/K+ transporting subunit alpha 2)
- CACNA1A (calcium voltage-gated channel subunit alpha1 A)
- CHAT (choline O-acetyltransferase)
- CHRNA1 (cholinergic receptor nicotinic alpha 1 subunit)
- CHRNB1 (cholinergic receptor nicotinic beta 1 subunit)
- CHRND (cholinergic receptor nicotinic delta subunit)
- CHRNE (cholinergic receptor nicotinic epsilon subunit)
- TPP1 (tripeptidyl peptidase 1)
- COL13A1 (collagen type XIII alpha 1 chain)
- EIF4G1 (eukaryotic translation initiation factor 4 gamma 1)
- ERCC2 (ERCC excision repair 2, TFIIH core complex helicase subunit)
- ERCC3 (ERCC excision repair 3, TFIIH core complex helicase subunit)
- ERCC4 (ERCC excision repair 4, endonuclease catalytic subunit)
- ERCC5 (ERCC excision repair 5, endonuclease)
- FGFR2 (fibroblast growth factor receptor 2)
- GBA1 (glucosylceramidase beta 1)
- HLA-DQB1 (major histocompatibility complex, class II, DQ beta 1)
- HLA-DRB1 (major histocompatibility complex, class II, DR beta 1)
- KCNA1 (potassium voltage-gated channel subfamily A member 1)
- KCND3 (potassium voltage-gated channel subfamily D member 3)
- LRP4 (LDL receptor related protein 4)
- MAPT (microtubule associated protein tau)
- MEN1 (menin 1)
- ATXN3 (ataxin 3)
- MUSK (muscle associated receptor tyrosine kinase)
- MYO5A (myosin VA)
- MYO9A (myosin IXA)
- NAB2 (NGFI-A binding protein 2)
- NFKB2 (nuclear factor kappa B subunit 2)
- PRKN (parkin RBR E3 ubiquitin protein ligase)
- PDCD1 (programmed cell death 1)
- SERPINI1 (serpin family I member 1)
- PODXL (podocalyxin like)
- PRNP (prion protein (Kanno blood group))
- RAPSN (receptor associated protein of the synapse)
- SCN4A (sodium voltage-gated channel alpha subunit 4)
- SLC1A3 (solute carrier family 1 member 3)
- SLC2A1 (solute carrier family 2 member 1)
- SLC18A3 (solute carrier family 18 member A3)
- SLC25A1 (solute carrier family 25 member 1)
- SNAP25 (synaptosome associated protein 25)
- SNCA (synuclein alpha)
- SPTBN2 (spectrin beta, non-erythrocytic 2)
- STAT6 (signal transducer and activator of transcription 6)
- VAMP1 (vesicle associated membrane protein 1)
- TGFB1 (transforming growth factor beta 1)
- TOP3A (DNA topoisomerase III alpha)
- UCHL1 (ubiquitin C-terminal hydrolase L1)
- XPA (XPA, DNA damage recognition and repair factor)
- CACNA1G (calcium voltage-gated channel subunit alpha1 G)
- AIP (AHR interacting HSP90 co-chaperone)
- DNAJC6 (DnaJ heat shock protein family (Hsp40) member C6)
- NOP56 (NOP56 ribonucleoprotein)
- AFG3L2 (AFG3 like matrix AAA peptidase subunit 2)
- PARK7 (Parkinsonism associated deglycase)
- DKK1 (dickkopf Wnt signaling pathway inhibitor 1)
- DNAJC13 (DnaJ heat shock protein family (Hsp40) member C13)
- GIGYF2 (GRB10 interacting GYF protein 2)
- PTPN22 (protein tyrosine phosphatase non-receptor type 22)
- HTRA2 (HtrA serine peptidase 2)
- VPS13C (vacuolar protein sorting 13 homolog C)
- ANO10 (anoctamin 10)
- DARS2 (aspartyl-tRNA synthetase 2, mitochondrial)
- VPS35 (VPS35 retromer complex component)
- SLC5A7 (solute carrier family 5 member 7)
- CDH23 (cadherin related 23)
- PINK1 (PTEN induced kinase 1)
- TUBB6 (tubulin beta 6 class V)
- LRRK2 (leucine rich repeat kinase 2)
- SYT2 (synaptotagmin 2)
- AK9 (adenylate kinase 9)
- DOK7 (docking protein 7)
- TMEM240 (transmembrane protein 240)
- AGRN (agrin)

Disease: Diplopia
UMLS: C0012569
